Relations of Homo sapiens MEF2C in curated interaction databases, through Pathway Commons

MEF2C interacts with AARS1 (IntAct) [PMID 31413325]; ASCL1 (BioGRID/HPRD) [PMID 8900141]; CCNB1 (HPRD) [PMID 16478538]; CDK1 (HPRD) [PMID 16478538]; COPS5 (IntAct/BioGRID) [PMID 20936779]; CSNK2A1 (HPRD) [PMID 8663403]; ELF2 (IntAct/BioGRID) [PMID 35140242]; EP300 (IntAct/BioGRID/HPRD) [PMID 9001254, 21556048]; EPAS1 (IntAct/BioGRID) [PMID 20936779]; GATA4 (HPRD) [PMID 10790371]; HDAC4 (IntAct/BioGRID/HPRD) [PMID 10523670, 11279209, 11486037, 11792813, 12709441, 15743821 and 5 more]; HDAC5 (IntAct/BioGRID/HPRD) [PMID 10737771, 11279209, 20211142, 23752268]; HDAC7 (IntAct/BioGRID) [PMID 11279209, 18463162, 23752268]; HDAC9 (IntAct/BioGRID) [PMID 20211142, 20936779]; HIPK2 (IntAct/DIP) [PMID 23565059]; IFRD1 (BioGRID) [PMID 15743821]; JUN (IntAct) [PMID 25609649]; KPNA4 (IntAct) [PMID 37219487]; MAP3K7 (DIP) [PMID 23565059]; MAPK14 (IntAct/BioGRID/HPRD) [PMID 10330143, 20936779]; MAPK7 (BIND/IntAct/BioGRID/HPRD) [PMID 9753748, 12659851, 20936779]; MEF2A (BIND/IntAct/BioGRID) [PMID 10835359, 25609649, 33961781]; MEF2B (IntAct/BioGRID) [PMID 28514442, 33961781]; MEF2D (HPRD) [PMID 9858528]; MYC (BioGRID) [PMID 32140074].
MEF2C interacts with MYLK2 (IntAct) [PMID 21556048]; MYOD1 (BioGRID) [PMID 9418854, 15743821]; MYOG (BioGRID) [PMID 8548800]; NCOA2 (BioGRID/HPRD) [PMID 12130539]; NOTCH1 (HPRD) [PMID 10082551]; PLA2G12A (IntAct/BioGRID) [PMID 21988832]; PRNP (BioGRID) [PMID 36543142]; RIGI (BioGRID) [PMID 32513696]; RTN3 (IntAct) [PMID 31413325]; SIRT1 (BioGRID) [PMID 19553684]; SKP2 (BioGRID) [PMID 25733682]; SMAD2 (BioGRID/HPRD) [PMID 11160896]; SMARCE1 (IntAct) [PMID 31413325]; SOX18 (BIND/BioGRID/HPRD) [PMID 11554755]; SOX2 (BioGRID) [PMID 34732716]; SP1 (BioGRID/HPRD) [PMID 9748305]; SPRTN (BioGRID) [PMID 33567341]; SPTBN1 (IntAct/BioGRID) [PMID 20936779]; TCF3 (HPRD) [PMID 8900141]; TEAD1 (BioGRID/HPRD) [PMID 12061776, 12861002]; TFCP2 (IntAct) [PMID 20195357]; TULP3 (BioGRID) [PMID 33187986]; TWIST2 (BioGRID/HPRD) [PMID 11809751]; UBE2I (BioGRID) [PMID 15561718]; UBE3A (IntAct) [PMID 31988313].
MEF2C interacts with VGLL2 (HPRD) [PMID 12376544]; VGLL4 (HPRD) [PMID 15140898]; YWHAZ (IntAct/BioGRID) [PMID 20936779]; ZBTB44 (IntAct) [PMID 31413325]; ZNF350 (IntAct) [PMID 31413325].